Disease: Mitochondrial Progressive Myopathy with Congenital Cataract, Hearing Loss, and Developmental Delay
Species: Homo sapiens
Database: Rat Genome Database disease ontology annotations
Identifier: DOID:9007052
Synonyms: combined mitochondrial complex deficiency; CONGENITAL CATARACT-PROGRESSIVE MUSCULAR HYPOTONIA-HEARING LOSS-DEVELOPMENTAL DELAY SYNDROME; GFER-RELATED CONDITION; mitochondrial progressive myopathy with congenital cataract and developmental delay; MPMCD; myopathy with cataract and combined respiratory chain deficiency
Parent terms: is a mitochondrial myopathy; is a cataract; is a Hearing Loss; is a Developmental Disabilities
Evidence codes: EXP inferred from experiment; IAGP association of genotype and phenotype

Genes annotated directly (2):
- GFER (growth factor, augmenter of liver regeneration): EXP from CTD; IAGP from ClinVar; IAGP from OMIM; 3 more
- RYR1 (ryanodine receptor 1): IAGP from ClinVar PMID:18813041
